# tpm1

Organism: Homo sapiens
Source: Harmonizome dataset GeneRIF Biological Term Annotations
Set type: biological term
Association: gene-biological term associations from literature-supported statements describing functions of genes
Measurement: association by literature curation

tropomyosin 1 (alpha). This gene is a member of the tropomyosin family of highly conserved, widely distributed actin-binding proteins involved in the contractile system of striated and smooth muscles and the cytoskeleton of non-muscle cells. Tropomyosin is composed of two alpha-helical chains arranged as a coiled-coil. It is polymerized end to end along the two grooves of actin filaments and provides stability to the filaments. The encoded protein is one type of alpha helical chain that forms the predominant tropomyosin of striated muscle, where it also functions in association with the troponin complex to regulate the calcium-dependent interaction of actin and myosin during muscle contraction. In smooth muscle and non-muscle cells, alternatively spliced transcript variants encoding a range of isoforms have been described. Mutations in this gene are associated with type 3 familial hypertrophic cardiomyopathy. [provided by RefSeq, Jul 2008] (NCBI Entrez Gene Database, 7168)

Genes (16):
CLIC1, CLIC4, MYL3, DCN, TNNI3, MIR21, MYH7, TPM1, TPM4, KRAS, TPM3, TPM2, TNNT2, MYBPC3, MYL2, MARCKS
